Organism: Drosophila melanogaster
Source: FlyEnrichr library GO Biological Process GeneRIF Predicted zscore
Set type: genes predicted for the term from their co-expression with genes already linked to it

Genes (84):
- 18w (18 wheeler)
- ab (abrupt)
- AGO1 (Argonaute-1)
- Antp (Antennapedia)
- bowl (brother of odd with entrails limited)
- brat (brain tumor)
- Btk (Bruton tyrosine kinase)
- CBP (sarcoplasmic calcium-binding protein)
- chn (charlatan)
- ci (cubitus interruptus)
- Cip4 (Cdc42-interacting protein 4)
- CtBP (C-terminal Binding Protein)
- Dad (Daughters against dpp)
- dally (division abnormally delayed)
- DCP2 (Decapping protein 2)
- Delta (delta)
- dlg1 (discs large 1)
- dlp (dally-like)
- drl (derailed)
- ds (dachsous)
- ec (echinus)
- EcR (Ecdysone receptor)
- ed (echinoid)
- Egfr (Epidermal growth factor receptor)
- elB (elbow B)
- emc (extra macrochaetae)
- en (engrailed)
- Eph (Eph receptor tyrosine kinase)
- ewg (erect wing)
- Fas3 (Fasciclin 3)
- fj (four-jointed)
- ft (fat)
- fz (frizzled)
- fz2 (frizzled 2)
- grh (grainy head)
- grn (grain)
- Gug (Grunge)
- gukh (GUK-holder)
- hbs (hibris)
- heph (hephaestus)
- hh (hedgehog)
- hid (head involution defective)
- hth (homothorax)
- Inx2 (Innexin 2)
- Inx3 (Innexin 3)
- jing (jing)
- mid (midline)
- mirr (mirror)
- nkd (naked cuticle)
- nmo (nemo)
- noc (no ocelli)
- Nrg (Neuroglian)
- Nrx-IV (Neurexin IV)
- numb (numb)
- ogre (optic ganglion reduced)
- PDZ-GEF (PDZ domain-containing guanine nucleotide exchange factor)
- pk (prickle)
- PlexA (Plexin A)
- PlexB (Plexin B)
- Psi (P-element somatic inhibitor)
- psq (pipsqueak)
- Ptp10D (Protein tyrosine phosphatase 10D)
- pum (pumilio)
- Rbfox1 (RNA-binding Fox protein 1)
- RhoGAPp190 (Rho GTPase activating protein p190)
- S (Star)
- salm (spalt major)
- sdk (sidekick)
- Sema1a (Semaphorin 1a)
- Sema2b (Semaphorin 2b)
- shg (shotgun)
- sinu (sinuous)
- Sxl (Sex lethal)
- TBPH (TAR DNA-binding protein-43 homolog)
- Ten-a (Tenascin accessory)
- tkv (thickveins)
- Toll-7 (Toll-7)
- Tollo (tollo)
- trn (tartan)
- uif (uninflatable)
- wde (windei)
- wnd (wallenda)
- Wnt5 (Wnt oncogene analog 5)
- zld (zelda)

Set: regulation of nervous system development (GO:0051960)
